Compound: abivertinib
Species: Homo sapiens
Database: Probes & Drugs

Targets (7):
- BTK (Bruton tyrosine kinase): inhibitor; biochemical pActivity 9.4
- EGFR (epidermal growth factor receptor): inhibitor; covalent; biochemical pActivity 8.11; drug target
- ITK (IL2 inducible T cell kinase): covalent
- JAK1 (Janus kinase 1): biochemical pActivity 5.49
- JAK2 (Janus kinase 2): biochemical pActivity 6.3
- JAK3 (Janus kinase 3): inhibitor; biochemical pActivity 10.05
- LRRK2 (leucine rich repeat kinase 2): biochemical pActivity 6.57
